cardiac conduction
Homo sapiens, miEAA, miRPathDB GO Biological process mature

microRNAs (2):
- hsa-miR-1-3p
- hsa-miR-196b-5p
